# MP_ABNORMAL_TOOTH_HARD_TISSUE_MORPHOLOGY

Organism: Mus musculus
Source: MSigDB 2026.2.Mm, Mammalian Phenotype Ontology

any structural anomaly of the hard portion of the tooth surrounding the pulp, including the dentin, enamel and the cementum on the root

Members (65):
Dlx5, Gja1, Rogdi, Grem2, Alpl, Pax9, Notum, Nfe2l2, Fam20c, Csf1, Mmp20, Ano5, Slc24a4, Nfic, Ltbp3, Smpd3, Arhgap29, Ank, Slc10a7, Odaph, 4930453N24Rik, Ssu2, Sp3, Acp4, Nectin1,
Tgfb1, Nos2, Fam20a, Ptch1, Fgf10, Slc4a4, Relt, Pitx2, Wdr72, Bcl11b, Lamc2, Lama3, Dspp, Cnnm4, Eda, Mast4, Tnn, Ostm1, Col1a1, Agpat2, Adgrf2, Amtn, Tcirg1, Irx1, Amelx,
Postn, Ambn, Edaradd, Sp6, Klk4, Cpne7, Runx2, Wnt10a, Ibsp, Itga11, Enam, Dmp1, Lrp4, Msx2, Vwde

Exact source: MP:0003930
